Transcription factor: RDS1 (Rds1p)
Organism: Saccharomyces cerevisiae
Source: TFLink, small- and large-scale evidence

Targets (223):
RCR2, YPS1, SMB1, PCL2, SVS1, OSM1, PRY2, ISU2, STB6, RPB8, SSU1, GCV1, ISR1, MNN2, BUD8, SPS1, RRP46, PRS3, MRPL19, HSP30, ZWF1, MND1, YPK2, NCP1, PCL1,
NNF1, IZH4, COX5B, RPC53, RTR1, VHR2, TRM13, ADH7, CDC21, MUP1, SHM2, BFA1, CTF18, FAL1, IMG2, SFK1, YDC1, PEX32, MXR1, JIP3, DPH1, CLN1, ARG4, FLC2, REC107,
VPS74, RVB1, NPP2, PTM1, VAB2, DPB4, TSL1, HIF1, DAT1, RBA50, SEC63, RNH202, YEA4, YOX1, FRE5, NAF1, PIC2, YPT10, RPS20, GSY1, NRG1, AIR1, SDS24, QCR2, SWI4,
ATG22, RRG1, MRPL22, TPS2, ECM23, CPR1, EPL1, BOI1, SSL2, FRQ1, PDR5, COT1, GSY2, AAD3, STB1, TVP23, MAF1, DMA2, IGD1, JHD2, YJR084W, GAD1, TY1B-DR3, CHS1, ERJ5,
DST1, BLM10, CTS2, USV1, CSE4, YOR1, SEC20, OLE1, GRH1, REH1, CSL4, MAL12, FYV1, PST1, COQ1, HSP104, RIM8, YRO2, DXO1, CDC14, KIN3, LOH1, BUL1, KGD1, TPA1,
AAD15, UGA2, SIS2, GYP7, RTG2, PRE7, TIF35, DAN4, DAS2, STP4, HRK1, GTO1, NEJ1, ASI2, CDC5, TPO2, ARE2, PPM1, TDA1, STF2, STM1, STO1, MSS1, STP3, SEG2,
LSM1, TY1B-PR2, LYS5, AIM17, TSC10, TY1B-ER1, NFU1, TPO4, CDC40, TOS4, KRE29, NUP49, CUP9, PEX14, PGM2, POS5, ARO8, MDR1, FRT1, MTC5, THI13, QCR6, AIM7, HSP82, COY1,
GLC7, KIN4, CKS1, ARI1, HSP26, UBC1, RPN10, NDE1, XRS2, SPO74, SAP4, DIT1, CDS1, MDH2, SCT1, YGP1, ERG28, RDS1, GAT2, RXT3, RIB3, BNI1, GLK1, LDS2, HST3,
TY1A-PR2, ADR1, RSR1, ERG1, ECM3, GCV2, NTH2, BUD27, COG1, ERG5, SPI1, BUD23, ASF1, MTF2, RHO2, IRC8, ERG8, UTR1, GPX1, POP7, SYM1, GIS3, NOC4
